DNAJB13 (Homo sapiens): relations recorded in curated interaction databases

DNAJB13 interacts with AKT2 (BioGRID) [PMID 33957083]; ANP32B (BioGRID) [PMID 33957083]; BCKDHA (BioGRID) [PMID 33957083]; CAPRIN1 (BioGRID) [PMID 33957083]; CCDC138 (BioGRID) [PMID 33957083]; CCDC61 (BioGRID) [PMID 33957083]; CDK5RAP2 (BioGRID) [PMID 33957083]; CEP131 (BioGRID) [PMID 33957083]; CEP192 (BioGRID) [PMID 33957083]; CIZ1 (BioGRID) [PMID 33957083]; CLUH (BioGRID) [PMID 33957083]; DBT (BioGRID) [PMID 33957083]; FKBP5 (BioGRID) [PMID 33957083]; GEMIN8 (BioGRID) [PMID 33957083]; GORASP2 (IntAct/BioGRID) [PMID 32296183]; HDGFL2 (BioGRID) [PMID 33957083]; KIFBP (BioGRID) [PMID 33957083]; LHX4 (IntAct/BioGRID) [PMID 32296183]; LTV1 (BioGRID) [PMID 33957083]; MDFI (IntAct/BioGRID) [PMID 32296183]; MED4 (BioGRID) [PMID 33957083]; MIB1 (BioGRID) [PMID 33957083]; MSS51 (IntAct/BioGRID) [PMID 32296183]; MTCL2 (BioGRID) [PMID 33957083]; NUCB1 (BioGRID) [PMID 33957083].
DNAJB13 interacts with PASK (BioGRID) [PMID 33957083]; PEX19 (BioGRID) [PMID 33957083]; PIBF1 (BioGRID) [PMID 32296183, 33957083]; PICK1 (IntAct/BioGRID) [PMID 32296183]; PLK4 (IntAct/BioGRID) [PMID 32296183]; PPP5C (BioGRID) [PMID 33957083]; PTGES3 (BioGRID) [PMID 33957083]; RAB3IP (IntAct/BioGRID) [PMID 32296183]; RBBP4 (BioGRID) [PMID 33957083]; RCN1 (BioGRID) [PMID 33957083]; RCN2 (BioGRID) [PMID 33957083]; SEPTIN1 (IntAct/BioGRID) [PMID 32296183]; SIPA1L2 (BioGRID) [PMID 33957083]; SSX2IP (BioGRID) [PMID 33957083]; SUGT1 (BioGRID) [PMID 33957083]; TBC1D15 (BioGRID) [PMID 33957083]; TBC1D17 (BioGRID) [PMID 33957083]; TFDP1 (BioGRID) [PMID 33957083]; TOM1L1 (IntAct/BioGRID) [PMID 32296183]; ZC3H12A (IntAct/BioGRID) [PMID 32296183]; ZRANB1 (IntAct/BioGRID) [PMID 32296183].
DNAJB13 is in a complex with CFAP206 (IntAct) [PMID 14681455, 23993197, 25473808, 33852348, 34871179, 36355624 and 1 more]; CYB5D1 (IntAct) [PMID 14681455, 23993197, 25473808, 33852348, 34871179, 36355624 and 1 more]; DYDC1 (IntAct) [PMID 14681455, 23993197, 25473808, 33852348, 34871179, 36355624 and 1 more]; DYNLL2 (IntAct) [PMID 14681455, 23993197, 25473808, 33852348, 34871179, 36355624 and 1 more]; IQUB (IntAct) [PMID 14681455, 23993197, 25473808, 33852348, 34871179, 36355624 and 1 more]; NME5 (IntAct) [PMID 14681455, 23993197, 25473808, 33852348, 34871179, 36355624 and 1 more]; ROPN1L (IntAct) [PMID 14681455, 23993197, 25473808, 33852348, 34871179, 36355624 and 1 more]; RSPH1 (IntAct) [PMID 14681455, 23993197, 25473808, 33852348, 34871179, 36355624 and 1 more]; RSPH14 (IntAct) [PMID 14681455, 23993197, 25473808, 33852348, 34871179, 36355624 and 1 more]; RSPH3 (IntAct) [PMID 14681455, 23993197, 25473808, 33852348, 34871179, 36355624 and 1 more]; RSPH4A (IntAct) [PMID 14681455, 23993197, 25473808, 33852348, 34871179, 36417862]; RSPH6A (IntAct) [PMID 14681455, 23993197, 25473808, 33852348, 34871179, 36355624 and 1 more]; RSPH9 (IntAct) [PMID 14681455, 23993197, 25473808, 33852348, 34871179, 36355624 and 1 more].